SIGIRR (Homo sapiens): relations recorded in curated interaction databases

SIGIRR interacts with APP (BioGRID) [PMID 21832049]; ENO2 (IntAct/BioGRID/HPRD) [PMID 16169070]; GSK3B (BioGRID) [PMID 33400290]; HNRNPL (BioGRID) [PMID 28611215]; IL1R1 (BioGRID/HPRD) [PMID 12925853]; IRAK1 (BioGRID/HPRD) [PMID 12925853]; KRAS (BioGRID) [PMID 30639242]; LGALS8 (BioGRID) [PMID 33961781]; LGALS9 (BioGRID) [PMID 33961781]; MYCN (BioGRID) [PMID 35013218]; PALM3 (IntAct) [PMID 21187075]; RPN1 (IntAct/HPRD) [PMID 16169070]; TLR4 (BioGRID/HPRD) [PMID 12925853]; TLR5 (HPRD) [PMID 12925853]; TLR9 (HPRD) [PMID 12925853]; TRAF6 (BioGRID/HPRD) [PMID 12925853].